Relations of Homo sapiens ZDHHC7 in curated interaction databases, through Pathway Commons

ZDHHC7 interacts with APP (BioGRID) [PMID 21832049]; C1orf210 (BioGRID) [PMID 33961781]; CCL1 (IntAct) [PMID 33179750]; CCL22 (IntAct) [PMID 33179750]; CCL3L1 (IntAct) [PMID 33179750]; CCL3L3 (IntAct) [PMID 33179750]; CCL8 (IntAct) [PMID 33179750]; CKM (IntAct/BioGRID) [PMID 26186194, 28514442, 33961781]; CYB561 (IntAct/BioGRID) [PMID 32296183]; ESR1 (BioGRID) [PMID 22031296]; IFNL1 (IntAct) [PMID 33179750]; IL17A (IntAct) [PMID 33179750]; IL18 (IntAct) [PMID 33179750]; IL31 (IntAct) [PMID 33179750]; LAT (IntAct/BioGRID) [PMID 32296183]; LTA (IntAct) [PMID 33179750]; MARCHF6 (IntAct/BioGRID) [PMID 26186194, 28514442]; MOV10 (BioGRID) [PMID 22658674]; NDFIP1 (IntAct/BioGRID) [PMID 26186194, 28514442]; NUP43 (BioGRID) [PMID 26912792]; NXF1 (BioGRID) [PMID 22658674]; PBX2 (BIND/IntAct/HPRD) [PMID 14667819]; PF4V1 (IntAct) [PMID 33179750]; REEP5 (BioGRID) [PMID 26186194]; TMEM186 (IntAct/BioGRID) [PMID 26186194, 28514442, 33961781].
ZDHHC7 interacts with TMEM259 (BioGRID) [PMID 26186194]; TNIP2 (BioGRID) [PMID 27609421]; TOP3B (BioGRID) [PMID 35748872]; TSPAN31 (BioGRID) [PMID 33961781]; YIPF1 (IntAct/BioGRID) [PMID 32296183].